central nervous system vasculogenesis (GO:0022009)
Homo sapiens, miEAA, GO Annotations indirect mature

microRNAs (92):
- hsa-miR-1909-3p
- hsa-miR-4781-5p
- hsa-miR-7106-5p
- hsa-miR-6851-5p
- hsa-miR-6816-5p
- hsa-miR-548aj-5p
- hsa-miR-4713-5p
- hsa-miR-3150b-3p
- hsa-miR-3691-5p
- hsa-miR-3934-5p
- hsa-miR-532-3p
- hsa-miR-19a-3p
- hsa-miR-6871-5p
- hsa-miR-4433b-3p
- hsa-miR-6790-3p
- hsa-miR-4728-5p
- hsa-miR-6837-5p
- hsa-miR-1207-5p
- hsa-miR-4764-5p
- hsa-miR-5196-5p
- hsa-miR-6858-5p
- hsa-miR-6865-5p
- hsa-miR-548aw
- hsa-miR-1228-3p
- hsa-miR-4689
- hsa-miR-2116-3p
- hsa-miR-149-3p
- hsa-miR-658
- hsa-miR-9500
- hsa-miR-3180-3p
- hsa-miR-3689c
- hsa-miR-335-5p
- hsa-miR-3714
- hsa-miR-765
- hsa-miR-6843-3p
- hsa-miR-7113-5p
- hsa-miR-125a-3p
- hsa-miR-6722-3p
- hsa-miR-4722-5p
- hsa-miR-873-5p
- hsa-miR-6780a-5p
- hsa-miR-7854-3p
- hsa-miR-640
- hsa-miR-6799-5p
- hsa-miR-1468-3p
- hsa-miR-4784
- hsa-miR-378a-5p
- hsa-miR-486-3p
- hsa-miR-25-5p
- hsa-miR-4736
- hsa-miR-1273h-5p
- hsa-miR-4710
- hsa-miR-548f-5p
- hsa-miR-3689b-3p
- hsa-miR-6879-5p
- hsa-miR-6893-5p
- hsa-miR-4632-3p
- hsa-miR-6886-5p
- hsa-miR-7150
- hsa-miR-6849-5p
- hsa-miR-6721-5p
- hsa-miR-764
- hsa-miR-3689d
- hsa-miR-19b-3p
- hsa-miR-6848-3p
- hsa-miR-150-5p
- hsa-miR-3180
- hsa-miR-4698
- hsa-miR-6823-5p
- hsa-miR-548x-5p
- hsa-miR-1228-5p
- hsa-miR-6747-3p
- hsa-miR-3689a-3p
- hsa-miR-3196
- hsa-miR-4763-3p
- hsa-miR-6883-5p
- hsa-miR-6779-5p
- hsa-miR-6808-5p
- hsa-miR-6785-5p
- hsa-miR-4747-5p
- hsa-miR-548g-5p
- hsa-miR-6815-5p
- hsa-miR-342-5p
- hsa-miR-6821-3p
- hsa-miR-30b-3p
- hsa-miR-940
- hsa-miR-4685-5p
- hsa-let-7b-5p
- hsa-miR-3681-5p
- hsa-miR-23b-5p
- hsa-miR-23a-5p
- hsa-miR-6134
